microRNA set: regulation of the force of heart contraction by chemical signal (GO:0003057)
Species: Mus musculus
Database: miEAA, GO Annotations indirect mature

microRNAs (9):
- mmu-miR-450b-5p
- mmu-miR-203-3p
- mmu-miR-17-5p
- mmu-miR-301b-3p
- mmu-miR-298-5p
- mmu-miR-297a-5p
- mmu-miR-340-5p
- mmu-miR-19b-3p
- mmu-miR-129-5p
